secretin receptor activity
Xenopus tropicalis, Gene Ontology annotations

Combining with secretin to initiate a change in cell activity.

Identifier: GO:0015055
Parent terms: is a G protein-coupled receptor activity
Aspect: molecular function
Evidence codes: IBA biological aspect of ancestor

Genes annotated directly (1):
- sctr (secretin receptor): enables, IBA
